Organism: Homo sapiens
Source: Harmonizome dataset Pathway Commons Protein-Protein Interactions
Set type: interacting protein
Association: protein-protein associations from low-throughput or high-throughput protein-protein interaction data
Measurement: association by data aggregation

Genes (11):
- PCGF3 (polycomb group ring finger 3)
- YAF2 (YY1 associated factor 2)
- PCGF1 (polycomb group ring finger 1)
- RNF2 (ring finger protein 2)
- HDAC7 (histone deacetylase 7)
- UBC (ubiquitin C)
- HDAC5 (histone deacetylase 5)
- HDAC4 (histone deacetylase 4)
- RYBP (RING1 and YY1 binding protein)
- CTBP1 (C-terminal binding protein 1)
- SUMO2 (small ubiquitin like modifier 2)

Gene set: BCORL1
BCL6 corepressor-like 1. The protein encoded by this gene is a transcriptional corepressor that is found tethered to promoter regions by DNA-binding proteins. The encoded protein can interact with several different class II histone deacetylases to repress transcription. Two transcript variants encoding different isoforms have been found for this gene. [provided by RefSeq, May 2010] (NCBI Entrez Gene Database, 63035)
Link: http://www.ncbi.nlm.nih.gov/gene/63035
